Vespa affinis: curated Gene Ontology annotations
Source: UniProt-GOA
Evidence codes: EXP inferred from experiment

extracellular region (cellular component, GO:0005576)
- P0DMB5 (Phospholipase A1 2): located in, EXP PMID:23159790
- P0DMB4 (Phospholipase A1 1): located in, EXP PMID:23159790
